Organism: Danio rerio
Source: Gene Ontology annotations
Aspect: biological process
Evidence codes: IDA direct assay; IEA electronic annotation; IEP expression pattern; IGI genetic interaction; IMP mutant phenotype

Genes annotated directly (62):
- acanb (aggrecan b): acts upstream of or within, IMP PMID:26828861
- acvr1ba (activin A receptor type 1Ba): acts upstream of or within, IMP PMID:17683938
- anxa1a (annexin A1a): acts upstream of or within, IEP PMID:22278371
- axin1 (axin 1): acts upstream of or within, IMP PMID:17185322
- bglap (bone gamma-carboxyglutamate protein): acts upstream of or within, IMP PMID:35748539
- bmpr2a (bone morphogenetic protein receptor type 2a): acts upstream of or within, IMP PMID:33060133
- ccn1 (cellular communication network factor 1): acts upstream of or within, IMP PMID:28871129
- chd4a (chromodomain helicase DNA binding protein 4a): acts upstream of or within, IMP PMID:24779377
- col10a1a (collagen, type X, alpha 1a): acts upstream of or within, IMP PMID:26933814
- ddx20 (DEAD-box helicase 20): acts upstream of or within, IMP PMID:32218991
- ddx52 (DExD-box helicase 52): acts upstream of or within, IMP PMID:34323273
- dspa (desmoplakin a): acts upstream of or within, IGI with ZFIN:ZDB-MRPHLNO-190131-1, ZFIN:ZDB-MRPHLNO-190725-1 PMID:36306352 | involved in, IEA
- dspb (desmoplakin b): acts upstream of or within, IGI with ZFIN:ZDB-MRPHLNO-190131-1, ZFIN:ZDB-MRPHLNO-190725-1 PMID:36306352 | involved in, IEA
- erbb3b (erb-b2 receptor tyrosine kinase 3b): acts upstream of or within, IMP PMID:19133254
- esco2 (establishment of sister chromatid cohesion N-acetyltransferase 2): acts upstream of or within, IGI with ZFIN:ZDB-GENO-120514-7, ZFIN:ZDB-MRPHLNO-110713-1 PMID:26434741; IMP PMID:26434741
- ezh2 (enhancer of zeste 2 polycomb repressive complex 2 subunit): acts upstream of or within, IMP PMID:28887218
- faf1 (Fas associated factor 1): acts upstream of or within, IMP PMID:28871129
- fam53b (family with sequence similarity 53 member B): acts upstream of or within, IMP PMID:19014929
- fgfr1a (fibroblast growth factor receptor 1a): acts upstream of or within, IMP PMID:18701543
- fynb (FYN proto-oncogene, Src family tyrosine kinase b): acts upstream of or within, IMP PMID:23045550
- galnt2 (UDP-N-acetyl-alpha-D-galactosamine:polypeptide N-acetylgalactosaminyltransferase 2): acts upstream of or within, IMP PMID:28871129
- gata3 (GATA binding protein 3): acts upstream of or within, IMP PMID:23168169 | involved in, IMP PMID:23168169
- ggt7 (gamma-glutamyltransferase 7): acts upstream of or within, IMP PMID:28871129
- gja1b (gap junction protein alpha 1b): acts upstream of or within, IMP PMID:18406403; IGI with ZFIN:ZDB-GENO-120514-7, ZFIN:ZDB-MRPHLNO-110713-1 PMID:26434741; IGI with smc3 PMID:29084713; IGI with gja1b PMID:29084713; 1 more
- grb14 (growth factor receptor bound protein 14): acts upstream of or within, IMP PMID:28871129
- hapln1a (hyaluronan and proteoglycan link protein 1a): acts upstream of or within, IMP PMID:24533114; IGI with sema3d PMID:26828861; IMP PMID:26828861
- hdac1 (histone deacetylase 1): acts upstream of or within, IMP PMID:24779377
- hoxb13a (homeobox B13a): involved in, IEA
- hoxc13a (homeobox C13a): acts upstream of or within, IMP PMID:17437127 | involved in, IEA
- hoxc13b (homeobox C13b): acts upstream of or within, IMP PMID:17437127 | involved in, IEA
- hspa8 (heat shock protein 8): acts upstream of or within, IEP PMID:22278371
- igf1ra (insulin like growth factor 1a receptor): acts upstream of or within, IMP PMID:20179093
- igf1rb (insulin like growth factor 1b receptor): acts upstream of or within, IMP PMID:20179093
- il11ra (interleukin 11 receptor subunit alpha): acts upstream of or within, IMP PMID:34516874; IMP PMID:38736327
- il1b (interleukin 1, beta): acts upstream of or within, IMP PMID:28229859
- jag1b (jagged canonical Notch ligand 1b): acts upstream of or within, IMP PMID:23344707
- kdm6bb (lysine demethylase 6B b): acts upstream of or within, IMP PMID:19897725
- krt5 (keratin 5): acts upstream of or within, IEP PMID:22278371
- lef1 (lymphoid enhancer binding factor 1): acts upstream of or within, IMP PMID:19015519
- lmo2 (LIM domain only 2 (rhombotin-like 1)): acts upstream of or within, IMP PMID:27792641
- lrp5 (low density lipoprotein receptor-related protein 5): acts upstream of or within, IMP PMID:33957005
- msx1b (muscle segment homeobox 1b): acts upstream of or within, IMP PMID:16273523; IMP PMID:20089153
- mta2 (metastasis associated 1 family, member 2): acts upstream of or within, IMP PMID:24779377
- nid2a (nidogen 2a (osteonidogen)): acts upstream of or within, IMP PMID:28871129
- notch1b (notch receptor 1b): acts upstream of or within, IMP PMID:23344707
- pleca (plectin a): involved in, IEA
- plecb (plectin b): involved in, IEA
- pola2 (polymerase (DNA directed), alpha 2): acts upstream of or within positive effect, IMP PMID:31786062
- pou5f3 (POU domain, class 5, transcription factor 3): acts upstream of or within, IMP PMID:20089153; IMP PMID:36306352
- ptpra (protein tyrosine phosphatase receptor type A): involved in, IDA PMID:28814789
- rbbp4 (retinoblastoma binding protein 4): acts upstream of or within, IGI with ZFIN:ZDB-MRPHLNO-140930-5, ZFIN:ZDB-MRPHLNO-140930-6 PMID:24779377 | involved in, IEA
- rbbp7 (RB binding protein 7, chromatin remodeling factor): acts upstream of or within, IGI with ZFIN:ZDB-MRPHLNO-140930-5, ZFIN:ZDB-MRPHLNO-140930-6 PMID:24779377 | involved in, IEA
- scfd1 (sec1 family domain containing 1): acts upstream of or within, IMP PMID:12798289
- scn8ab (sodium channel, voltage gated, type VIII, alpha subunit b): acts upstream of or within, IMP PMID:35867745
- sema3d (sema domain, immunoglobulin domain (Ig), short basic domain, secreted, (semaphorin) 3D): acts upstream of or within, IMP PMID:22542598; IGI with hapln1a PMID:26828861; IMP PMID:26828861
- serpinh1b (serpin peptidase inhibitor, clade H (heat shock protein 47), member 1b): acts upstream of or within, IMP PMID:26103547
- sirt1 (sirtuin 1): acts upstream of or within, IMP PMID:34622167
- sox2 (SRY-box transcription factor 2): acts upstream of or within, IMP PMID:20089153
- ttk (ttk protein kinase): acts upstream of or within, IMP PMID:12399306; IMP PMID:18701543
- vdac3 (voltage-dependent anion channel 3): acts upstream of or within, IEP PMID:22278371
- wnt5b (wingless-type MMTV integration site family, member 5b): acts upstream of or within, IMP PMID:17185322; IMP PMID:19445916
- yap1 (Yes1 associated transcriptional regulator): acts upstream of or within, IMP PMID:26209644

GO term: fin regeneration
The regrowth of fin tissue following its loss or destruction.
Identifier: GO:0031101
Parent terms: is a tissue regeneration
